Organism: Homo sapiens
Source: ChEA3 tissue library, lymphatic
Content: genes co-expressed with the factor in samples of this tissue

Co-expressed genes (300):
CHMP1B, ARID5B, NFATC2, SELE, CXCL3, TENT4B, SLAIN2, ZBTB21, TNFAIP6, OTUD4, CNST, FAM193A, STC1, PTGS2, CD55, CLIP1, WHAMMP2, RAB2B, ATXN7, SHISAL1, NR3C2, BACH1, HMGN1P3, SLC2A3, HABP4,
PPRC1, CYB5D1, VEZF1, RP11-712B9.6, AC004824.1, AC004824.2, HIVEP2, RP11-62J1.3, KDM6B, RIPK1, FZD10, PLEKHA1, PPP1R13B, AL356289.1, SMAD3, GID4, MXI1, TP53BP2, RNF38, AC131263.1, REV1, CCNI, PRDM4, NAF1, ABC13-47488600E17.1,
ZCCHC2, AP000936.1, MAMLD1, ZNF175, AC010733.5, ZFP2, RAB33B, DCST2, ZFP36, USP36, PNRC1, RP11-314N13.10, CSF3, GIT1, AC008522.1, CTD-2370N5.3, SNX9, ZCCHC14, SIRT1, RP11-213G2.3, AC005086.2, IL1B, NR4A2, ZNF391, IQCK,
CCR7, C22orf23, NECAP1, NONOP2, AL353662.1, SESN3, PIK3CB, IL6, PABPC1P3, ZNF284, RGS17P1, PRXL2C, NSD3, CCDC59, PPM1D, SLC6A16, BBS2, CTA-276O3.4, TRAV8-6, NECTIN4-AS1, IL1A, AKR1D1, RP5-1022E24.6, PCDHB16, RPS3P2,
AC073657.1, RP11-383J24.2, PPTC7, AL132640.1, PTH2R, KDM7A, RUBCN, PNPLA5, ETV3, EGR3, SRSF12, SSH1, MKRN2, IGSF9B, KMT2E, RPL7AP10, RP11-166O4.4, TLK1, RP11-284B18.3, ZSCAN4, SETD2, HSF5, NFE2L2, NFKB1, AL645728.1,
SLC60A1, CCSER2, RPL21P8, CREBBP, SAMD8, NR4A3, ARL13A, RP11-15P13.1, RP11-383F6.1, RPL21P123, RP11-30L15.4, CEP120, AKR1B10P2, THAP2, ADAMTS9, RP11-573M3.3, NPHP3, OR7E115P, EMCN, PP2D1, RPS17P5, SERPINB2, RP11-114G11.3, RP11-457M11.6, RP11-829H16.5,
RP11-170M17.2, LRRC8C, IGKV3D-20, SPEN, CYP2B7P, RP11-792A8.3, GLIS3, CTD-2124B8.2, RP11-478C6.4, ZNF385D, AC107081.1, PATL1, AMT, ARFGEF2, IGKV1D-16, ACVR1, TAB2, RP5-1000K24.2, CHSY1, RLF, DYRK1A, MGAT4EP, AMD1P4, LHX4, LLNLR-285B5.1,
PIWIL2, RP1-223H12.5, AC007347.1, RP11-694I15.7, ENPP7P8, RBBP8P1, TUBB4BP2, SNRPGP4, FOXP1, CHST10, CTB-50E14.5, RP11-1113L8.6, USP53, MTRNR2L10, FEM1C, RP1-27O5.3, RP11-597D13.7, PABPC1P1, RP11-417N10.5, RP11-456P18.2, RPS4XP14, EP300, FAM228A, MIPEPP1, HTR2A,
KLF3P1, TMEM179B, PSMD10P1, CRY2, SGTB, HGSNAT, AC010522.1, HSD11B1L, AANAT, AC011742.3, PNLIPP1, EIF2S2P5, AP000662.9, WNK1, OR52U1P, RP5-1073F15.1, HMGN1P36, CADM4, OR10AE1P, RPS15AP10, AC006195.2, RP4-673D20.5, SOCS3, AL590762.11, DNAAF2,
BNIP3P27, RP11-46H11.2, CXCL2, ELK3, RP11-77K12.7, SH2D6, CTC-359D24.3, RP11-544M22.3, AC016894.1, TMEM167B, SDHDP2, RPL26P35, RP11-1109M24.14, CTC-454I21.3, SAXO4, EBAG9P1, RP11-491H9.4, GNA13, RP11-109M19.4, RP11-386I23.1, RP11-142L1.3, TRAJ30, MYL12BP2, RP11-212D19.5, FAM197Y6,
IFNA5, NDUFA8P1, RP11-588L15.1, LARP1B, RP11-462B18.1, SIPA1L1, RPL12P18, CCDC62, FOXF1, MTRNR2L2, KMT2A, MTNR1B, RP11-438J1.1, AC013267.1, AC062016.2, CTC-512J12.7, COX7CP1, DPP8, AL691477.1, DCT, MTRNR2L5, RABGAP1, TBX4, RP11-378G13.2, TRIB1,
KRT8P34, CTB-10G5.1, CYCSP32, ART1, GPR25, FGF9, SDCBPP1, CEP68, HYKK, LONRF1, RPL34P6, GAPDHP62, SYT2, FAM9B, MTND4P23, BRD10, YPEL2, CH17-60O17.11, IGHVII-44-2D, CSRNP1, RP3-391O22.3, MKI67P1, MDH1B, RP11-182I10.1, ECT2L

Transcription factor: ZXDB (zinc finger X-linked duplicated B)
